cellular metachromasia
Homo sapiens, Harmonizome dataset HPO Gene-Disease Associations

Metachromasia (also known as metachromacy) is a characteristic color change which certain aniline dyes exhibit when bound to particular substances or when concentrated in solution. For example, the basic dye toluidine blue becomes distinctly pink when bound to cartilage matrix. In the sense used here, the metachromasia refers to a change in color not observed with normal tissues, anomalous staining with the cationic dyes toluidine blue O and Alcian blue resulting from excessive amounts of the polyanionic glycosaminoglycans. (Human Phenotype Ontology, HP_0003653)

Link: http://compbio.charite.de/hpoweb/showterm?id=HP:0003653
Set type: phenotype
Association: gene-phenotype associations by mapping disease genes to disease phenotypes
Measurement: association by data aggregation

Genes (2):
HGSNAT GNS
